negative regulation of dendritic cell differentiation
Mus musculus, Gene Ontology annotations

Any process that stops, prevents or reduces the frequency, rate or extent of dendritic cell differentiation.

Identifier: GO:2001199
Parent terms: is a negative regulation of leukocyte differentiation; is a regulation of dendritic cell differentiation
Regulates: negatively regulates dendritic cell differentiation
Aspect: biological process
Evidence codes: IBA biological aspect of ancestor; IEA electronic annotation; IMP mutant phenotype; ISO sequence orthology; ISS sequence or structural similarity

Genes annotated directly (4):
- Clec12a (C-type lectin domain family 12, member a): involved in, IMP PMID:30787988; ISS; IEA; ISO
- Tmem176a (transmembrane protein 176A): acts upstream of or within, IMP PMID:20501748 | involved in, IBA
- Tmem176b (transmembrane protein 176B): acts upstream of or within, IMP (negatively regulates dendritic cell differentiation) PMID:20501748 | involved in, IBA
- Zbtb46 (zinc finger and BTB domain containing 46): acts upstream of or within, IMP (negatively regulates dendritic cell differentiation) PMID:22615127
